microRNA set: protein O-linked glycosylation via serine (GO:0018242)
Species: Mus musculus
Database: miEAA, GO Annotations indirect mature

microRNAs (30):
mmu-miR-10a-5p, mmu-miR-10b-5p, mmu-miR-1192, mmu-miR-1195, mmu-miR-1199-5p, mmu-miR-124-3p, mmu-miR-136-5p, mmu-miR-149-5p, mmu-miR-1946a, mmu-miR-297a-5p, mmu-miR-298-5p, mmu-miR-3082-5p, mmu-miR-3089-5p, mmu-miR-339-5p, mmu-miR-343, mmu-miR-3473c, mmu-miR-431-5p, mmu-miR-495-3p, mmu-miR-5126, mmu-miR-546, mmu-miR-665-3p, mmu-miR-669c-5p, mmu-miR-669e-5p, mmu-miR-669o-5p, mmu-miR-692,
mmu-miR-694, mmu-miR-706, mmu-miR-709, mmu-miR-7b-5p, mmu-miR-804
